intracellular pH elevation
Sus scrofa, Gene Ontology annotations

Any process that increases the internal pH of a cell, corresponding to a decrease in hydrogen ion concentration.

Identifier: GO:0051454
Synonyms: cell pH elevation; cellular alkalinization; elevation of cellular pH; intracellular alkalinization; pH elevation in cell
Parent terms: is a regulation of intracellular pH
Child terms with annotated genes: lysosomal lumen pH elevation (5)
Aspect: biological process
Evidence codes: IEA electronic annotation; ISS sequence or structural similarity

Genes annotated directly (2):
- CFTR (CF transmembrane conductance regulator): involved in, IEA; ISS
- SLC26A3 (solute carrier family 26 member 3): involved in, IEA

Further genes annotated to more specific terms (5):
- CLN3 (CLN3 lysosomal/endosomal transmembrane protein, battenin)
- OCA2 (OCA2 melanosomal transmembrane protein)
- SLC45A2 (solute carrier family 45 member 2)
- SLC7A11 (solute carrier family 7 member 11)
- TMEM175 (transmembrane protein 175)
